# Generalized hirsutism

Organism: Homo sapiens
Source: Enrichr library DisGeNET
Set type: genes associated with a disease
Resource: https://www.disgenet.org

Genes (51):
ABCA5, ABCC9, AGPAT2, AIP, ARID1A, ARID1B, ARID2, ARMC5, ARX, BSCL2, CAV1, CDH23, CYP19A1, FOS, GNAS, GNE, GNPTAB, GPR101, HDAC8, HSPG2, IDUA, INSR, IRF6, KCNJ8, KMT2A,
MBD5, MC1R, NFIX, NIPBL, NOTCH2, NRAS, PEPD, PPARG, RAB18, RAB3GAP1, RAB3GAP2, RAD21, SETD5, SLC25A24, SMARCA4, SMARCB1, SMARCE1, SMC1A, SMC3, SMO, SOX11, SRCAP, SUCLA2, TBC1D20, TWIST2,
USP8
